Organism: Homo sapiens
Source: Rat Genome Database disease ontology annotations
Further genes annotated only to more specific terms: 399
Evidence codes: EXP inferred from experiment; IAGP association of genotype and phenotype; IDA direct assay; IEP expression pattern; ISO sequence orthology

Genes annotated directly (46):
- HGF (hepatocyte growth factor): severity, IAGP PMID:21520010
- SOD2 (superoxide dismutase 2): EXP from CTD PMID:10673208
- IL18 (interleukin 18): IEP PMID:20601655; ISO PMID:20543002; ISO PMID:21257923
- MYBPC3 (myosin binding protein C3): IAGP from ClinVar PMID:11499718
- CCL5 (C-C motif chemokine ligand 5): ISO PMID:20089076
- FGF10 (fibroblast growth factor 10): IAGP from ClinVar PMID:25741868
- FBXW11 (F-box and WD repeat domain containing 11): IAGP from ClinVar PMID:25741868
- SFTPB (surfactant protein B): IAGP PMID:18263595; IEP PMID:11445799
- SFTPD (surfactant protein D): IEP PMID:19286849; IEP PMID:9216212
- HMOX1 (heme oxygenase 1): IEP PMID:11727267
- CHIT1 (chitinase 1): severity, IEP PMID:31092718
- BDNF (brain derived neurotrophic factor): IEP PMID:24691584
- ABCA3 (ATP binding cassette subfamily A member 3): IAGP PMID:15976379
- CXCL10 (C-X-C motif chemokine ligand 10): IEP PMID:19565490; IEP PMID:19816001
- IL1RN (interleukin 1 receptor antagonist): IEP PMID:20404807; IEP PMID:8342915
- IDUA (alpha-L-iduronidase): IAGP from ClinVar PMID:25741868
- AP3B1 (adaptor related protein complex 3 subunit beta 1): IAGP PMID:22009278
- MPO (myeloperoxidase): IEP PMID:17643278
- MUC1 (mucin 1, cell surface associated): IEP PMID:15088311; IEP PMID:19286849 | severity, IEP PMID:15654008
- IL1A (interleukin 1 alpha): ISO PMID:1826836 | susceptibility, IAGP PMID:12528118
- KIT (KIT proto-oncogene, receptor tyrosine kinase): IEP PMID:15887294
- NGF (nerve growth factor): IEP PMID:24691584
- NOS2 (nitric oxide synthase 2): IEP PMID:11789718
- IL17RB (interleukin 17 receptor B): IEP PMID:32686186
- CMA1 (chymase 1): IEP PMID:17334631
- CCL17 (C-C motif chemokine ligand 17): IEP PMID:18276722
- CCR5 (C-C motif chemokine receptor 5): IEP PMID:18383361
- MMP9 (matrix metallopeptidase 9): IDA PMID:20185904; IEP PMID:17643278
- ENG (endoglin): IAGP from ClinVar PMID:25741868
- SFTPA1 (surfactant protein A1): IEP PMID:11445799; IEP PMID:9216212
- IL17RC (interleukin 17 receptor C): IEP PMID:32686186
- NR3C1 (nuclear receptor subfamily 3 group C member 1): disease progression, IEP PMID:4028852
- TLR9 (toll like receptor 9): IEP PMID:18633634
- CCR2 (C-C motif chemokine receptor 2): severity, IEP PMID:16095529
- SERPINE1 (serpin family E member 1): susceptibility, IAGP PMID:12765340
- IL4R (interleukin 4 receptor): IDA PMID:15161635
- COPA (coat protein complex I subunit alpha): EXP from CTD PMID:25894502
- IL2 (interleukin 2): IDA PMID:21257923
- CCL2 (C-C motif chemokine ligand 2): IEP PMID:19615053; IEP PMID:20056091; IEP PMID:20404807 | treatment, ISO PMID:1387671
- CTSS (cathepsin S): IEP PMID:32515028
- SFTPC (surfactant protein C): IAGP PMID:15756222; IAGP PMID:19443464; IEP PMID:11445799; 1 more | susceptibility, IAGP PMID:16423270
- INPP5E (inositol polyphosphate-5-phosphatase E): IAGP from ClinVar PMID:15786477
- CXCL9 (C-X-C motif chemokine ligand 9): IEP PMID:19565490; IEP PMID:19816001
- TGFB1 (transforming growth factor beta 1): IEP PMID:18846962
- FARSB (phenylalanyl-tRNA synthetase subunit beta): IAGP from ClinVar
- CD28 (CD28 molecule): IEP PMID:20030671

Disease: interstitial lung disease
A lung disease that is characterized by inflammation and altered lung interstitium compromising pulmonary function and often has symptom shortness of breath, dyspnea, and/or cough.
Identifier: DOID:3082
Synonyms: alveolitis; diffuse parenchymal lung diseases; ILD; interstitial lung diseases; interstitial pneumonia; interstitial pneumonias
Parent terms: is a connective tissue disease; is a lung disease
Child terms with annotated genes: desquamative interstitial pneumonia (1); interstitial lung disease 1 (1); interstitial lung disease 2 (14); autoimmune interstitial lung, joint, and kidney disease (2); pneumoconiosis (111); granulomatosis with polyangiitis (12); pulmonary sarcoidosis (41); Langerhans-cell histiocytosis (1); idiopathic interstitial pneumonia (11); bronchiolitis obliterans (37); pulmonary fibrosis (266); extrinsic allergic alveolitis (34); Pulmonary Surfactant Metabolism Dysfunction 3 (2); Pulmonary Surfactant Metabolism Dysfunction 1 (4); Rajab Interstitial Lung Disease with Brain Calcifications (3); INTERSTITIAL LUNG AND LIVER DISEASE (1); Surfactant Dysfunction (3); Pulmonary Surfactant Metabolism Dysfunction 2 (2); Junctional Epidermolysis Bullosa 7, with Interstitial Lung Disease and Nephrotic Syndrome (1); Pulmonary Surfactant Metabolism Dysfunction 5 (1); radiation-induced lung injury (22); Goodpasture syndrome (53)
